Organism: Sus scrofa
Source: Gene Ontology annotations
Aspect: biological process
Evidence codes: IBA biological aspect of ancestor; IEA electronic annotation

Genes annotated directly (6):
- A0A287B846: involved in, IBA
- ATRX (ATRX chromatin remodeler): involved in, IEA
- CDC7 (cell division cycle 7): involved in, IEA
- DBF4 (DBF4-CDC7 kinase regulatory subunit): involved in, IBA
- DBF4B (DBF4 zinc finger B): involved in, IBA; IEA
- INO80 (INO80 complex ATPase subunit): involved in, IEA

GO term: positive regulation of nuclear cell cycle DNA replication
Any process that activates or increases the frequency, rate or extent of the DNA-dependent DNA replication that occurs in the nucleus of eukaryotic organisms as part of the cell cycle.
Identifier: GO:0010571
Synonyms: positive regulation of DNA replication involved in S phase; positive regulation of DNA replication involved in S-phase
Parent terms: is a regulation of nuclear cell cycle DNA replication; is a positive regulation of cell cycle process; is a positive regulation of DNA-templated DNA replication
Regulates: positively regulates nuclear DNA replication
